cellular oxidant detoxification
Escherichia coli K-12, Gene Ontology annotations

Any process carried out at the cellular level that reduces or removes the toxicity superoxide radicals or hydrogen peroxide.

Identifier: GO:0098869
Parent terms: is a cellular detoxification
Child terms with annotated genes: removal of superoxide radicals (5)
Aspect: biological process
Evidence codes: IEA electronic annotation; IMP mutant phenotype

Genes annotated directly (1):
- hmp (nitric oxide dioxygenase): involved in, IMP PMID:9873011

Genes annotated directly: involved in, IEA (15):
- tpx (lipid hydroperoxide peroxidase)
- ahpF (alkyl hydroperoxide reductase, AhpF component)
- adeD (adenine deaminase)
- efeB (heme-containing peroxidase/deferrochelatase)
- btuE (thioredoxin/glutathione peroxidase BtuE)
- osmC (osmotically inducible peroxiredoxin OsmC)
- hcp (protein S-nitrosylase)
- bcp (thiol peroxidase)
- gor (glutathione reductase (NADPH))
- katE (catalase HPII)
- ccp (cytochrome c peroxidase)
- yfeX (porphyrinogen peroxidase)
- katG (catalase/hydroperoxidase HPI)
- ahpC (alkyl hydroperoxide reductase, AhpC component)
- ccmC (cytochrome c maturation protein C)

Complexes and other annotated entities (2):
- Alkyl hydroperoxide reductase complex: involved in, IEA
- Thioredoxin reductase complex: involved in, IEA

Further genes annotated to more specific terms (5):
sodC sodB trxB sodA cybB
